Disease: renal hypomagnesemia 7, with or without dilated cardiomyopathy
Species: Saccharomyces cerevisiae S288C
Database: Alliance of Genome Resources disease annotations
Description: A hypomagnesemia characterized by renal salt wasting resulting in hypomagnesemia with secondary effects such as hypokalemia or hypocalcemia that has material basis in heterozygous mutation in the RRAGD gene on chromosome 6q15.
Identifier: DOID:0060972
Synonyms: HOMG7; RRAGD-RELATED CONDITION
Parent terms: is a autosomal dominant disease; is a primary hypomagnesemia; is a renal tubular transport disease
Evidence codes: IEA electronic annotation

Associated genes (1):
- GTR2 (Gtr2p): implicated via orthology, IEA based on RRAGD (Hsa)
